Organism: Mus musculus
Source: Gene Ontology annotations
Aspect: biological process
Evidence codes: IBA biological aspect of ancestor; IEA electronic annotation; IMP mutant phenotype; ISO sequence orthology; ISS sequence or structural similarity

Genes annotated directly (6):
- Cd200r1 (CD200 receptor 1): involved in, ISO
- Apod (apolipoprotein D): involved in, ISS; IEA; ISO
- Cd69 (CD69 antigen): involved in, IEA; ISO
- Lrch1 (leucine-rich repeats and calponin homology (CH) domain containing 1): involved in, IMP PMID:28028151; IBA; ISO
- Cd200 (CD200 molecule): involved in, ISO
- Ripor2 (RHO family interacting cell polarization regulator 2): involved in, ISS; ISO

Further genes annotated to more specific terms (1):
Il27ra

GO term: negative regulation of T cell migration
Any process that stops, prevents or reduces the frequency, rate or extent of T cell migration.
Identifier: GO:2000405
Synonyms: negative regulation of T lymphocyte migration; negative regulation of T-cell migration; negative regulation of T-lymphocyte migration
Parent terms: is a negative regulation of lymphocyte migration; is a regulation of T cell migration
Regulates: negatively regulates T cell migration
Child terms with annotated genes: negative regulation of T cell extravasation (1)
